Pharyngitis
Homo sapiens, Human Phenotype Ontology gene annotations

Inflammation (due to infection or irritation) of the pharynx.

Identifier: HP:0025439
Parent terms: is a Abnormal pharynx morphology
Child terms with annotated genes: Unusual pharyngitis (11)

Genes with this phenotype in their diseases (8):
- CLPB (ClpB family mitochondrial disaggregase): Autosomal dominant severe congenital neutropenia (ORPHA:486, frequent)
- SRP19 (signal recognition particle 19): Autosomal dominant severe congenital neutropenia (ORPHA:486, frequent)
- ELANE (elastase, neutrophil expressed): Autosomal dominant severe congenital neutropenia (ORPHA:486, frequent); Cyclic neutropenia (ORPHA:2686, frequent)
- HLA-DPB1 (major histocompatibility complex, class II, DP beta 1): Chronic beryllium disease (ORPHA:133, frequent)
- CXCR4 (C-X-C motif chemokine receptor 4): WHIM syndrome (ORPHA:51636, occasional)
- GFI1 (growth factor independent 1 transcriptional repressor): Autosomal dominant severe congenital neutropenia (ORPHA:486, frequent)
- FLT3LG (fms related receptor tyrosine kinase 3 ligand): immunodeficiency 125 (OMIM:620926, 2/2)
- TCIRG1 (T cell immune regulator 1, ATPase H+ transporting V0 subunit a3): Autosomal dominant severe congenital neutropenia (ORPHA:486, frequent)

Further genes annotated to more specific terms (11):
ALG12, HLA-B, HLA-DRB1, IRF4, NFKB2, P4HA2, PTPN22, SH2D1A, SLC29A3, TNFRSF1A, XIAP
